# autosomal dominant hypocalcemia

Organism: Homo sapiens
Source: GenCC gene-disease validity submissions

Genes (2):
- CASR (calcium sensing receptor): supportive (autosomal dominant, Orphanet) PMID:9920108 PMID:12733714
- GNA11 (G protein subunit alpha 11): supportive (autosomal dominant, Orphanet) PMID:23802516

Identifier: MONDO:0018543
